microRNA set: WWOX
Species: Homo sapiens
Database: miEAA, NPInter mature

microRNAs (11):
- hsa-miR-101-3p
- hsa-miR-148b-3p
- hsa-miR-182-3p
- hsa-miR-326
- hsa-miR-330-3p
- hsa-miR-4298
- hsa-miR-597-5p
- hsa-miR-612
- hsa-miR-630
- hsa-miR-642a-5p
- hsa-miR-924
